Organism: Rattus norvegicus
Source: Gene Ontology annotations
Aspect: molecular function
Evidence codes: IDA direct assay; IEA electronic annotation; ISO sequence orthology; ISS sequence or structural similarity

Genes annotated directly (3):
- Arf1 (ARF GTPase 1): enables, IDA PMID:7972129
- Arf4 (ARF GTPase 4): enables, IEA; ISO
- Arl1 (ARF like GTPase 1): enables, ISS; ISO

GO term: phospholipase D activator activity
Binds to and increases the activity of the enzyme phospholipase D.
Identifier: GO:1990583
Parent terms: is a phospholipase activator activity
